Organism: Homo sapiens
Source: DSigDB
Evidence: approved drug, PubChem bioassay activity

Targets (24):
- PSMB8 (proteasome 20S subunit beta 8)
- PSMA3 (proteasome 20S subunit alpha 3)
- AR (androgen receptor): Ratio Potency (uM) 0.0337801 uM; Potency 0.1059 uM; AR Potency (uM) 0.138548 uM
- PSMB2 (proteasome 20S subunit beta 2)
- PSMB3 (proteasome 20S subunit beta 3)
- PSMA5 (proteasome 20S subunit alpha 5)
- HSPB1 (heat shock protein family B (small) member 1): Ratio Potency (uM) 0.188322 uM
- PSMA8 (proteasome 20S subunit alpha 8)
- PSMB5 (proteasome 20S subunit beta 5)
- ESR1 (estrogen receptor 1): Ratio Potency (uM) 0.0600704 uM; ER Potency (uM) 0.174422 uM; Potency 0.1883 uM; Potency 0.6007 uM
- PSMA6 (proteasome 20S subunit alpha 6)
- PSMB1 (proteasome 20S subunit beta 1)
- PSMA2 (proteasome 20S subunit alpha 2)
- CYP19A1 (cytochrome P450 family 19 subfamily A member 1): Potency 0.0335 uM
- NFE2L2 (NFE2 like bZIP transcription factor 2): Ratio Potency (uM) 0.0446581 uM; Potency 0.0668 uM
- VDR (vitamin D receptor)
- PSMB7 (proteasome 20S subunit beta 7)
- PSMB6 (proteasome 20S subunit beta 6)
- PSMA4 (proteasome 20S subunit alpha 4)
- ATAD5 (ATPase family AAA domain containing 5): Potency 0.1059 uM; ATAD5 Potency (uM) 0.114358 uM
- TP53 (tumor protein p53): Potency 0.0668 uM; Ratio Potency (uM) 0.0817399 uM
- PSMB11 (proteasome subunit beta 11)
- TDP1 (tyrosyl-DNA phosphodiesterase 1): Potency 0.0042 uM; Potency 0.0067 uM
- PSMA7 (proteasome 20S subunit alpha 7)

Compound: Carfilzomib
